voltage-gated cation channel activity (GO:0022843)
Drosophila melanogaster, FlyEnrichr library GO Molecular Function 2018

Set type: genes annotated to a Gene Ontology molecular function

Genes (18):
Ca-alpha1D Ca-alpha1T Ca-beta cac eag Elk Hk KCNQ NaCP60E sei Sh Shab Shal Shaw Shawl stg1 stj stol
